# GOBP_CELLULAR_RESPONSE_TO_STEROL

Organism: Homo sapiens
Source: MSigDB 2026.2.Hs, GO biological process

cellular response to sterol

Members (23):
- ABCA1 (ATP binding cassette subfamily A member 1)
- CES1 (carboxylesterase 1)
- CYP7A1 (cytochrome P450 family 7 subfamily A member 1)
- DAG1 (dystroglycan 1)
- DYNAP (dynactin associated protein)
- GPLD1 (glycosylphosphatidylinositol specific phospholipase D1)
- GPR155 (G protein-coupled receptor 155)
- INHBA (inhibin subunit beta A)
- INHBB (inhibin subunit beta B)
- INSIG1 (insulin induced gene 1)
- INSIG2 (insulin induced gene 2)
- LRP6 (LDL receptor related protein 6)
- LRP8 (LDL receptor related protein 8)
- MIR182 (microRNA 182)
- MIR185 (microRNA 185)
- MIR96 (microRNA 96)
- MLC1 (modulator of VRAC current 1)
- NFE2L1 (NFE2 like bZIP transcription factor 1)
- OSBPL7 (oxysterol binding protein like 7)
- PTCH1 (patched 1)
- RORA (RAR related orphan receptor A)
- RORC (RAR related orphan receptor C)
- SMO (smoothened, frizzled class receptor)

Exact source: GO:0036315
